GO term: positive regulation of mast cell activation involved in immune response
Species: Sus scrofa
Database: Gene Ontology annotations
Description: Any process that activates or increases the frequency, rate, or extent of mast cell activation as part of an immune response.
Identifier: GO:0033008
Parent terms: is a positive regulation of immune effector process; is a positive regulation of mast cell activation; is a positive regulation of immune response
Regulates: positively regulates mast cell activation involved in immune response
Aspect: biological process
Evidence codes: IEA electronic annotation

Genes annotated directly (1):
- SPHK2 (sphingosine kinase 2): involved in, IEA
